Gene set: mantle zone of r8Tr
Species: Mus musculus
Database: Enrichr library Allen Brain Atlas
Set type: genes expressed above or below the brain average in a brain structure
Resource: http://www.brain-map.org/

Up-regulated or higher (301):
2510039O18Rik, Aanat, Aass, Adam32, Adam7, Adam9, Adamts3, Adamts5, Ak8, Alkbh6, Alms1, Angptl2, Angptl6, Ankrd16, Ankrd55, Aph1a, Arpc1b, Arsi, Asah2, Asb6, Aspg, Atg16l2, Atic, B3galt5, Bhmt2,
Blvra, C11ORF70, C11ORF73, C16ORF54, C3ORF20, C5ORF47, C8ORF59, C9ORF173, C9ORF89, Cables2, Cacna2d4, Capn1, Ccdc68, Ccdc82, Ccl1, Cdh3, Cdh7, Cdkn2aip, Cdx2, Cenpl, Cep164, Chpf, Chrna1, Chrng, Cited1,
Cmc1, Cnfn, Col14a1, Coro6, Cpvl, Creb3l1, Crlf2, CST9L, Cyp2r1, Dcaf10, Dcaf15, Dcun1d4, Ddt, Dipk1a, Dnmt3a, Dusp28, Dynlt2b, Eaf1, Eci2, Eif4b, Elmod2, Elmod3, Engase, Entpd1, Entpd3,
Evi2a, Evpl, F2rl2, Fam111a, Fam151b, Fam169a, Fastkd1, Fbln7, Fbxo24, Fbxo5, Fmo4, Fnta, Fstl1, Fut7, Fyttd1, Gabra2, Gadd45gip1, Galnt12, Gas2, Gbx1, Gen1, Gfus, Ghrh, Ghsr, Gimap1-gimap5,
Gja3, Gja8, Gk2, Glis2, Glra4, Glrb, Gmnn, Gne, Golt1b, Gp2, Gpaa1, Gpr157, Gpr63, Gpx5, Gsc, Gstcd, Guca2a, Gxylt1, Hal, Hars1, Hibch, Higd1a, Hjurp, Hmgxb4, Hmx1,
Hoxa2, Hoxb2, Hoxb5, Hoxb6, Hoxc4, Hoxc6, Hsd17b7, Ido1, Ikzf1, Ikzf4, Il17d, Il21r, Impg2, Ing1, Ing5, Ints2, Iqcf5, Iqsec3, Itgax, Itgb1bp2, Itpr2, Jakmip2, Kat2b, Kazald1, Kcna7,
Kcnj1, Kcnj13, KIAA1919, Mpp1, Kirrel1, Krt81, Lamtor2, Lipt2, Lpcat2, Lpin1, Lysmd1, Lyzl6, Mab21l2, Mapk6, Mat1a, Mbnl1, Mc4r, Mcf2, Mdga2, Med4, Cblif, Mmrn2, Morc4, Mpz, Mrap2,
Mrpl10, Msh2, Mto1, Myo1a, N4bp2, Nat9, Nfatc2ip, Nfe2l2, Nherf2, Nkrf, Nod1, Myc, Nr1h2, Nr1i3, Nr2c2ap, Nup54, Or13g1, Or51s1, Osgepl1, P2rx3, Pam16, Panx2, Pax7, Pax8, Pcdhb2,
Pde1c, Pdlim2, Phox2b, Pigo, Pigx, Pigz, Pik3cg, Plcd4, Pnkd, Pnpla6, Poc5, Pold3, Polm, Pphln1, Prkd1, Prox2, Pstk, Ptgfr, Pth1r, Ptpn7, Ptprm, Qtrt2, Rab32, Rab38, Rarres1,
Rbms1, Rgs10, Rilp, Rassf4, Rnase11, Rnaseh2a, Rnf168, Rsad2, Rtp1, Sart1, Scaper, Scrt1, Sdr39u1, Sema5b, Sfmbt2, Sh2d4a, Shroom2, Sit1, Slc11a2, Slc13a2, Slc22a8, Slc25a25, Slc25a31, Slc25a33, Slc34a1,
Slc40a1, Slc4a8, Slc6a16, Slco1c1, Snx19, Spata9, Spice1, Spint4, Stil, Sv2c, Sycp3, Syt3, Tacr2, Tas1r3, Tbx20, Tc2n, Tcirg1, Thg1l, Tigd4, Timm17a, Tlr7, Tmprss5, Tnni1, Tpmt, Trmt2b,
Troap, Trpm1, Trpm2, Tsc22d4, Tube1, Tyms, Tyw2, Ublcp1, Ubxn7, Ulk1, Utp6, Vars2, Vash2, Wdr81, Wnt1, Wnt2b, Xkr9, Zc3h12c, Zcwpw2, Zfp511, Zfp654, Zkscan2, ZNF444, ZNF519, ZNF764,
Zup1

Down-regulated or lower (300):
Slc38a10, Stx5a, Adipoq, Grm1, Exosc10, Nedd8, Cog2, Vps52, Setd4, Apip, Sap30bp, Mis12, Lin37, Myl6b, Cyc1, Smpd4, Cabp5, Fam110a, Mtif2, Plb1, Ferry3, Pa2g4, Herc1, Ube2h, Setdb2,
Tspan33, Pop1, Senp2, Tmbim6, Dapk2, Anapc16, Tef, Fmo1, Syce3, Zbtb8b, Dek, Arcn1, Snx15, Calhm2, Ddb2, Alas1, St6gal2, Gabra1, Spats2, Vmac, Osgep, Sys1, Eef1b2, Zfp92, C17ORF58,
Stat6, Fbxo25, Btbd7, Mttp, Rictor, Commd3, ZNF648, Chd3, Zfp280d, Mettl8, Rps3, Tmem119, Brox, Exosc7, Srpx2, Evc, Agr3, Nudt1, Vti1b, Ptk2, Tbc1d10c, Derl1, Wdr26, Ptges2, Tmed7,
Fyb2, Arfgap3, Pkm, Trafd1, Slc25a42, Tusc3, Mcrip1, Xrcc4, Ube2k, Stk16, Ube2a, Atad1, Grip1, Zfp207, Dhx30, Slc44a5, Samd11, Matn4, Hbs1l, Selenow, Nucks1, Ube2t, Qpct, KIAA1751, Btg2,
Rhbdl1, Tmeff2, Glb1, Cyyr1, Wdr48, Lrrn3, Kcnmb4, C12ORF10, Macroh2a1, C17ORF85, Spats2l, ZNF644, Tollip, Aldh3a2, Hpcal4, Gmeb1, Pcdh1, Armc5, Kmt5b, Clps, Dnajc4, Wdr5, Lsr, Snai1, Slc6a20b,
Pacrgl, Hspa1l, Ccnj, Tdrkh, Pdzd4, Tnnt1, Nrarp, Senp6, Tom1, Rnase13, Ivns1abp, Adnp2, Mcm4, Enox1, Shmt1, Sergef, 1700024G13Rik, Upb1, Mast3, Kbtbd4, Ect2, Nck2, Kdm5b, Yipf5, Cyp11a1,
Pnma2, Pdcd1, Gramd1a, Ncoa3, Zfand6, Fkbp1a, Dolpp1, Gamt, Utp23, Arid1b, Llgl2, Cfi, Nectin2, Tmem82, KIAA1324, Atxn7l1, Kif2c, Ilk, Baiap2, Klhdc4, Cdk17, Blk, Sgce, Npepps, Fbxw11,
Eif2s1, Pigyl, Cpxm2, Hacl2, Comt, Fcgr2b, Bbs9, Banp, St3gal4, Kif16b, Nr2f1, Lrrc8d, Tpd52, Cga, Bbs4, Nlk, Pecr, Sar1a, Prr12, Apold1, Use1, Flcn, Pex3, Cnpy4, St18,
Tagap, Mprip, Hcfc2, Atpsckmt, Api5, Mical2, Nme7, Prr14, Cpa3, C11ORF30, Pprc1, Rnasek, Gast, St6gal1, Cnot6l, Esco1, Epcam, Anxa13, Rps21, Kras, Psmg3, Smc1b, Aup1, Snrnp70, SERPINA1,
Nudc, Ssr3, Rin1, Cort, Efcab5, Tbc1d13, Apba3, Dhx8, Fibin, Rad54l, Sox18, Wwp2, Ptger2, Katnal1, C19ORF45, Tsga13, Selenok, Pcbp4, Sulf2, Atp11b, Itm2b, Ptprn2, Atg13, Slc16a13, Mn1,
Ift38, P4ha1, Ces4a, Dynlrb2, Egfl7, Rtl6, Zcchc9, Scarf1, Fam20b, Csnk1e, Hook1, Cdc42ep2, Zdhhc14, Med27, Erp44, Arid3b, Sh3yl1, Kri1, Man1a2, Cyp7b1, C1qc, Usp4, Plin5, Mbd6, Rab24,
Ripk3, Lect2, Fermt1, C7ORF43, Mcfd2, Fermt2, Arhgap19, Dcaf12, Gps1, Pcsk1, Aqp3, Ptgs2, Hsd17b10, Fos, Dgkg, Mdfi, Chac2, Pank1, Fancl, Rpl11, Rgs8, Sdhc, Rchy1, Klk12, Spcs1
